regulation of production of molecular mediator of immune response
Danio rerio, Gene Ontology annotations

Any process that modulates the frequency, rate, or extent of the production of molecular mediator of immune response.

Identifier: GO:0002700
Parent terms: is a regulation of immune effector process; is a regulation of gene expression
Regulates: regulates production of molecular mediator of immune response
Child terms with annotated genes: regulation of immunoglobulin production (4); positive regulation of production of molecular mediator of immune response (5); regulation of cytokine production involved in immune response (2)
Aspect: biological process
Evidence codes: IEA electronic annotation

Genes annotated directly (2):
- traf2a (Tnf receptor-associated factor 2a): involved in, IEA
- traf2b (Tnf receptor-associated factor 2b): involved in, IEA

Further genes annotated to more specific terms (6):
tp53bp1, kmt5b, zgc:153759, sash3, ly96, cd40lg
